Organism: Rattus norvegicus
Source: Gene Ontology annotations
Aspect: cellular component
Further genes annotated only to more specific terms: 5037
Evidence codes: IEA electronic annotation; ISO sequence orthology

Genes annotated directly (4):
- Syne2: located in, IEA; ISO
- Narf: located in, ISO
- Insr (insulin receptor): located in, ISO
- Mlip (muscular LMNA-interacting protein): located in, ISO

Genes annotated directly: located in, IEA (30):
Rev3l, Tnpo1, Lig3, Acin1, Satb1, Wapl, Prpf40b, Zfp146, Nek2, LOC120095168, Lmnb2, Lmna, Polr3b, Bnc1, Zfp410, Zfp251, Rpa3, Satb2, LOC134480797, Paxip1, Sf3b1, Ncapg2, Cul2, Cxxc1, Adar,
Ncapd3, Kat8, Pus1, Trim24, Znf431l13

GO term: nuclear lumen
The volume enclosed by the nuclear inner membrane.
Identifier: GO:0031981
Parent terms: is a intracellular organelle lumen; part of nucleus
Child terms with annotated genes: nuclear exosome (RNase complex) (14); nuclear chromosome (253); nucleoplasm (3315); nucleolus (2194); nuclear matrix (114); nuclear proteasome complex (2); nuclear periphery (33); perinucleolar compartment (5)
